antimicrobial humoral response
Mus musculus, miEAA, miRPathDB GO Biological process mature

microRNAs (7):
- mmu-miR-378a-3p
- mmu-miR-152-3p
- mmu-miR-148b-3p
- mmu-miR-1960
- mmu-miR-27a-5p
- mmu-miR-509-5p
- mmu-miR-148a-3p
